oxygen binding
Canis lupus familiaris, Gene Ontology annotations

Binding to oxygen (O2).

Identifier: GO:0019825
Parent terms: is a small molecule binding
Aspect: molecular function
Evidence codes: IEA electronic annotation; ISS sequence or structural similarity

Genes annotated directly (2):
- ALB (albumin): contributes to, ISS
- NGB (neuroglobin): enables, IEA; ISS

Genes annotated directly: enables, IEA (12):
- CBS (cystathionine beta-synthase)
- CYGB (cytoglobin)
- CYP2F1 (cytochrome P450 family 2 subfamily F member 1)
- HBA
- HBB
- HBM (hemoglobin subunit mu)
- HBQ1 (hemoglobin subunit theta 1)
- LOC100855634 (hemoglobin subunit zeta-like)
- LOC476453 (cytochrome P450 2F2-like)
- LOC485255 (hemoglobin subunit epsilon-2)
- LOC609402 (hemoglobin subunit beta-like)
- MB (myoglobin)
